DisGeNET Gene-Disease Associations
Organism: Homo sapiens
Source: Harmonizome
Gene-disease associations sourced from curated repositories, GWAS catalogues, animal models and the scientific literature

DHCR7 (7-Dehydrocholesterol Reductase Deficiency)
DNM1L, UNC93B1 (Melkersson-Rosenthal Syndrome; OMIM mapping confirmed by DO. [SN]. (Human Disease Ontology, DOID_1761))
AIP, CDH23, GPR101, MEN1, PRL, PRLR (Galactorrhea; Spontaneous flow of milk from the breast, unassociated with childbirth or nursing. (Human Phenotype Ontology, HP_0100829))
PLXNA2 (Optic Disc Neovascularization)
HLA-C (Streptococcal Tonsillitis)
COL4A2, GRIN1, MECP2 (Bilateral Polymicrogyria)
BAG3, C1orf52, LRRC4, MAOA, SLC6A4 (Infectious Pustular Vulvovaginitis)
KANSL1, NEFL (Hypotrophy Of The Small Hand Muscles)
ENAM, IL10, IL1B, IL1RN, MMP13, TUFT1 (Dental Caries In Children)
EGFR, GFAP, IDH1, PTEN (Small Cell Glioblastoma)
GATA3 (Breast Carcinoma Metastatic In The Skin)
FXN, PDYN (Harding Ataxia)
CSHL1, GH1, GHRH, GHRHR, RNPC3 (Isolated Growth Hormone Deficiency)
JARID2 (Left Ventricular Overload)
SEC14L2 (Endocervical Adenocarcinoma In Situ)
ITGA2 (Glycoprotein Ia Deficiency)
DSP, GJA1, GJB3, GJB4, KDSR (Patchy Palmoplantar Keratoderma; A focal type of palmoplantar keratoderma in whichonly certain areas of the palms and soles are affected. (Human Phenotype Ontology, HP_0005588))
MBL2 (Burkholderia Multivorans Infection)
SLC20A2 (Vitreous Detachment)
CXCR2 (Group 3 Pulmonary Hypertension)
GLIS1, GLIS3, MIB1, MKI67, PAX8, RET (Thyroid Hyalinizing Trabecular Adenoma)
CD34 (Fibrous Papule Of Face)
WDR35 (Airway Disease Restrictive)
KNG1, SERPING1 (Idiopathic Angioedema)
ALK, EML4 (Pleural Carcinomatosis)
UROD (Mosaic Trisomy 2 Syndrome)
CDKN2A, FGF2 (Polyp In Nasopharynx)
BRCA1, BRCA2, ESR1, F5, RUNX2, VDR (Postsurgical Menopause)
CEL, IL6, ISYNA1, PARP9, SLC27A4, SLC27A5 (Cytomegaloviral Pneumonia)
CYP11B2, STAR (Adrenogenital Disorder)
